Organism: Arabidopsis thaliana
Source: Plant Cistrome DAP-seq (O'Malley et al. 2016)
Assay: DAP-seq on native, methylated leaf genomic DNA
Peaks: 4001
Target rule: peak summit from 1,000 bp upstream to 200 bp downstream of the gene start

Genes with a peak near their start (1373):
4CL1, 4CL2, A/N-InvA, AACT1, AAE14, ABCA7, ABCB21, ABCB28, ABCB3, ABCC5, ABCC8, ABCF2, ABCG25, ABCI17, ABCI19, ABCI21, ABIL1, ABO3, ACA2, ACDO1, ACR11, ACR12, ACX2, ADK, AER,
AGC1.5, AGC2-1, AGL30, AGL46, AGL71, AILP1, ALDH2C4, ALF4, ALP, ALPHA-VPE, AMSH1, ANK1, ANT1, ANTR2, AO, APG5, APK1A, APK2B, APR2, ARD3, ARI11, ARI15, ARI3, ARP5, ARR9,
ASB1, ASD1, ASE3, ASG3, ASIL2, AT1G01225, AT1G02020, AT1G02040, AT1G02110, AT1G02660, AT1G02670, AT1G03140, AT1G03150, AT1G03260, AT1G03270, AT1G03982, AT1G03990, AT1G04290, AT1G04420, AT1G04960, AT1G05785, AT1G06000, AT1G06010, AT1G06030, AT1G06860,
AT1G07210, AT1G07870, AT1G07990, AT1G08210, AT1G09520, AT1G09660, AT1G09920, AT1G11230, AT1G11480, AT1G12423, AT1G12451, AT1G12660, AT1G13640, AT1G14205, AT1G15250, AT1G15260, AT1G15470, AT1G15590, AT1G15830, AT1G16500, AT1G16515, AT1G16520, AT1G16670, AT1G16870, AT1G17450,
AT1G17545, AT1G17850, AT1G17860, AT1G18130, AT1G18335, AT1G19660, AT1G19840, AT1G19960, AT1G20500, AT1G20810, AT1G20890, AT1G20970, AT1G21070, AT1G21160, AT1G21510, AT1G21610, AT1G21680, AT1G22600, AT1G22767, AT1G23040, AT1G23052, AT1G23440, AT1G23710, AT1G24310, AT1G24510,
AT1G24580, AT1G25375, AT1G25550, AT1G25570, AT1G26090, AT1G26200, AT1G26665, AT1G26762, AT1G27050, AT1G27420, AT1G27921, AT1G27990, AT1G28135, AT1G29120, AT1G29870, AT1G30580, AT1G30630, AT1G30640, AT1G31760, AT1G32880, AT1G33430, AT1G34280, AT1G34420, AT1G34575, AT1G42480,
AT1G44478, AT1G44740, AT1G44990, AT1G48750, AT1G48820, AT1G48960, AT1G49850, AT1G50450, AT1G51210, AT1G51540, AT1G51560, AT1G51645, AT1G52325, AT1G52415, AT1G52590, AT1G52600, AT1G52680, AT1G52820, AT1G53010, AT1G53025, AT1G53970, AT1G55590, AT1G56085, AT1G56145, AT1G56220,
AT1G58265, AT1G59790, AT1G60080, AT1G60130, AT1G61370, AT1G61970, AT1G62181, AT1G62420, AT1G62760, AT1G62850, AT1G63240, AT1G63290, AT1G65720, AT1G66110, AT1G66850, AT1G67105, AT1G67540, AT1G67855, AT1G67875, AT1G68500, AT1G68670, AT1G68862, AT1G69570, AT1G69800, AT1G69890,
AT1G70280, AT1G70570, AT1G72200, AT1G72390, AT1G72660, AT1G72800, AT1G73390, AT1G73560, AT1G73570, AT1G73875, AT1G73885, AT1G73980, AT1G74140, AT1G74830, AT1G75280, AT1G75730, AT1G75810, AT1G76020, AT1G76360, AT1G76600, AT1G76800, AT1G77220, AT1G77290, AT1G77640, AT1G77932,
AT1G78020, AT1G78230, AT1G78620, AT1G78910, AT1G78995, AT1G79160, AT1G79170, AT1G80530, AT1G80580, AT1G80910, AT2G01010, AT2G01020, AT2G01021, AT2G01023, AT2G01275, AT2G01580, AT2G01630, AT2G01640, AT2G02410, AT2G02610, AT2G04395, AT2G10260, AT2G10450, AT2G13125, AT2G15185,
AT2G15320, AT2G16890, AT2G16980, AT2G17695, AT2G18190, AT2G18240, AT2G18520, AT2G19410, AT2G20250, AT2G20360, AT2G20670, AT2G21010, AT2G21810, AT2G21960, AT2G22760, AT2G22880, AT2G22955, AT2G23067, AT2G23200, AT2G23890, AT2G24513, AT2G24550, AT2G25260, AT2G25310, AT2G25330,
AT2G25737, AT2G25760, AT2G27480, AT2G28270, AT2G28480, AT2G28720, AT2G28940, AT2G29260, AT2G29430, AT2G29628, AT2G29770, AT2G29780, AT2G29810, AT2G30760, AT2G31432, AT2G31945, AT2G32905, AT2G32910, AT2G33260, AT2G33490, AT2G33640, AT2G34357, AT2G34740, AT2G35310, AT2G35615,
AT2G35820, AT2G35880, AT2G36030, AT2G36261, AT2G36780, AT2G36950, AT2G36970, AT2G37140, AT2G37195, AT2G37240, AT2G38010, AT2G38510, AT2G38646, AT2G38823, AT2G39000, AT2G39170, AT2G39210, AT2G39390, AT2G39400, AT2G39430, AT2G39782, AT2G39865, AT2G39870, AT2G40430, AT2G40600,
AT2G40780, AT2G41020, AT2G41710, AT2G42150, AT2G42365, AT2G42390, AT2G42955, AT2G43090, AT2G43120, AT2G43240, AT2G43480, AT2G43610, AT2G43800, AT2G44020, AT2G44030, AT2G44300, AT2G44304, AT2G44310, AT2G44360, AT2G44800, AT2G45590, AT2G45720, AT2G46375, AT2G46630, AT2G46995,
AT2G47010, AT2G47640, AT2G47740, AT2G47890, AT3G01570, AT3G01572, AT3G01850, AT3G01860, AT3G02370, AT3G02420, AT3G02430, AT3G02840, AT3G03080, AT3G03100, AT3G03280, AT3G03410, AT3G03420, AT3G03550, AT3G03790, AT3G04320, AT3G04650, AT3G04732, AT3G05155, AT3G05260, AT3G05425,
AT3G05430, AT3G05770, AT3G05937, AT3G06070, AT3G06320, AT3G06520, AT3G06590, AT3G06750, AT3G06870, AT3G07250, AT3G07260, AT3G07910, AT3G08780, AT3G08790, AT3G09010, AT3G09630, AT3G09690, AT3G10510, AT3G10750, AT3G11100, AT3G11110, AT3G11385, AT3G11530, AT3G11780, AT3G11800,
AT3G11825, AT3G11830, AT3G12130, AT3G12370, AT3G12440, AT3G12460, AT3G12545, AT3G12870, AT3G13223, AT3G13224, AT3G13525, AT3G14067, AT3G14160, AT3G14170, AT3G14380, AT3G14880, AT3G14910, AT3G15180, AT3G15290, AT3G15860, AT3G15870, AT3G16117, AT3G16120, AT3G16280, AT3G16300,
AT3G16560, AT3G16990, AT3G17152, AT3G17675, AT3G17830, AT3G17940, AT3G17950, AT3G18190, AT3G18350, AT3G19895, AT3G20555, AT3G20690, AT3G20820, AT3G20898, AT3G21215, AT3G21460, AT3G21600, AT3G21755, AT3G21781, AT3G21980, AT3G22235, AT3G22250, AT3G22440, AT3G22560, AT3G22670,
AT3G22690, AT3G22723, AT3G22770, AT3G23840, AT3G24060, AT3G24180, AT3G24518, AT3G25160, AT3G25290, AT3G25727, AT3G26130, AT3G26360, AT3G27120, AT3G27400, AT3G27600, AT3G27680, AT3G27884, AT3G28040, AT3G28330, AT3G28430, AT3G28510, AT3G28590, AT3G29033, AT3G29075, AT3G29230,
AT3G29240, AT3G29305, AT3G29310, AT3G29385, AT3G30160, AT3G30456, AT3G41761, AT3G41979, AT3G42148, AT3G42150, AT3G42160, AT3G43250, AT3G43583, AT3G44140, AT3G44190, AT3G44400, AT3G45050, AT3G45220, AT3G45530, AT3G46020, AT3G46080, AT3G48237, AT3G48240, AT3G48480, AT3G49140,
AT3G49190, AT3G49420, AT3G49820, AT3G50370, AT3G50650, AT3G50651, AT3G50685, AT3G50690, AT3G50850, AT3G51265, AT3G51270, AT3G51890, AT3G51980, AT3G51990, AT3G52040, AT3G52130, AT3G53040, AT3G53400, AT3G53402, AT3G54000, AT3G54100, AT3G54190, AT3G55680, AT3G55690, AT3G56020,
AT3G56080, AT3G56600, AT3G57020, AT3G57540, AT3G57570, AT3G57970, AT3G58320, AT3G58440, AT3G58450, AT3G59330, AT3G59580, AT3G59765, AT3G59910, AT3G60480, AT3G60490, AT3G60690, AT3G60790, AT3G61117, AT3G61260, AT3G61723, AT3G61825, AT3G61930, AT3G62097, AT3G62710, AT3G62780,
AT3G62860, AT3G62960, AT3G62988, AT3G62990, AT3G63020, AT3G63220, AT3G63510, AT4G00005, AT4G00085, AT4G00695, AT4G00752, AT4G00893, AT4G00895, AT4G00905, AT4G01810, AT4G01860, AT4G01865, AT4G02320, AT4G02450, AT4G02940, AT4G03010, AT4G03150, AT4G03450, AT4G03565, AT4G03610,
AT4G05091, AT4G05150, AT4G05497, AT4G08210, AT4G08760, AT4G09520, AT4G09630, AT4G09760, AT4G10500, AT4G11210, AT4G11320, AT4G11350, AT4G11730, AT4G12170, AT4G12700, AT4G12830, AT4G13030, AT4G13180, AT4G14100, AT4G14490, AT4G14500, AT4G14600, AT4G14620, AT4G14622, AT4G14900,
AT4G15061, AT4G15120, AT4G15450, AT4G16060, AT4G16140, AT4G16550, AT4G16630, AT4G16748, AT4G17200, AT4G18205, AT4G18220, AT4G18920, AT4G19420, AT4G20080, AT4G20250, AT4G20760, AT4G21240, AT4G21310, AT4G21520, AT4G21926, AT4G22000, AT4G22235, AT4G22285, AT4G22592, AT4G23620,
AT4G23880, AT4G23882, AT4G24160, AT4G24630, AT4G26095, AT4G26240, AT4G26310, AT4G26410, AT4G26480, AT4G27850, AT4G27900, AT4G28030, AT4G28380, AT4G28790, AT4G29640, AT4G29890, AT4G30490, AT4G30500, AT4G30760, AT4G30993, AT4G31510, AT4G32480, AT4G33150, AT4G33540, AT4G33560,
AT4G33625, AT4G33905, AT4G34140, AT4G34630, AT4G34840, AT4G35130, AT4G35170, AT4G35670, AT4G35720, AT4G36052, AT4G36600, AT4G36850, AT4G36980, AT4G37480, AT4G37895, AT4G38070, AT4G38280, AT4G38401, AT4G38410, AT4G38480, AT4G38490, AT4G38810, AT4G39985, AT5G01070, AT5G01320,
AT5G01710, AT5G01712, AT5G01760, AT5G02025, AT5G02090, AT5G02570, AT5G02580, AT5G02615, AT5G02860, AT5G02870, AT5G03010, AT5G03310, AT5G03350, AT5G03400, AT5G03406, AT5G04480, AT5G04750, AT5G05250, AT5G05300, AT5G05310, AT5G05400, AT5G05550, AT5G06220, AT5G06970, AT5G06980,
AT5G07170, AT5G07600, AT5G07670, AT5G07860, AT5G07870, AT5G08270, AT5G09820, AT5G09840, AT5G09940, AT5G10340, AT5G10980, AT5G11280, AT5G11870, AT5G11980, AT5G11990, AT5G14080, AT5G14120, AT5G14390, AT5G14470, AT5G14980, AT5G14990, AT5G15500, AT5G15510, AT5G16110, AT5G16140,
AT5G16285, AT5G16375, AT5G16740, AT5G17073, AT5G17090, AT5G17750, AT5G18190, AT5G18200, AT5G18320, AT5G18340, AT5G18450, AT5G18740, AT5G18790, AT5G19390, AT5G20580, AT5G20670, AT5G21125, AT5G22190, AT5G22210, AT5G22450, AT5G22460, AT5G22560, AT5G23405, AT5G23890, AT5G24206,
AT5G24210, AT5G24580, AT5G24810, AT5G24820, AT5G25070, AT5G25080, AT5G25550, AT5G25840, AT5G25930, AT5G26110, AT5G27460, AT5G27470, AT5G27967, AT5G28060, AT5G28730, AT5G35100, AT5G35660, AT5G35690, AT5G35695, AT5G35910, AT5G37340, AT5G37350, AT5G37980, AT5G38000, AT5G38200,
AT5G38820, AT5G39350, AT5G40660, AT5G40670, AT5G40945, AT5G41890, AT5G42500, AT5G42510, AT5G42570, AT5G43211, AT5G43535, AT5G43540, AT5G43550, AT5G44400, AT5G44410, AT5G44440, AT5G44520, AT5G44530, AT5G44568, AT5G44569, AT5G44760, AT5G45180, AT5G45200, AT5G45630, AT5G45690,
AT5G45700, AT5G46020, AT5G46295, AT5G46595, AT5G46915, AT5G46920, AT5G48690, AT5G49525, AT5G49540, AT5G49555, AT5G49560, AT5G49990, AT5G50230, AT5G51110, AT5G51830, AT5G51880, AT5G52220, AT5G52950, AT5G52960, AT5G53045, AT5G53270, AT5G53750, AT5G54540, AT5G54980, AT5G55135,
AT5G56120, AT5G56140, AT5G56800, AT5G57650, AT5G57655, AT5G58400, AT5G58620, AT5G58840, AT5G59230, AT5G59990, AT5G60250, AT5G60400, AT5G61180, AT5G61820, AT5G61830, AT5G62760, AT5G62770, AT5G62820, AT5G63080, AT5G63085, AT5G63290, AT5G63300, AT5G64170, AT5G64180, AT5G64480,
AT5G64550, AT5G64552, AT5G64650, AT5G64850, AT5G64910, AT5G65120, AT5G65130, AT5G65440, AT5G65533, AT5G65535, AT5G65540, AT5G65925, AT5G66050, AT5G66270, AT5G66330, AT5G66340, AT5G66740, AT5G66770, AT5G66780, AT5G66790, AT5G67010, AT5G67020, AT5G67130, AT5G67220, AT5G67410,
ATAF1, ATAF2, ATG8B, ATG8E, ATG8G, ATL5, ATLP-1, AtS40-3, ATS9, ATTPPA, ATZW10, B73, BAM4, BAP2, BBD1, BBX27, BBX28, BBX32, BEE2, BGLU4, BMY3, BOA, BOR4, BRU6, BTS,
BUB3.1, BXL3, c-NAD-MDH1, CAF1b, CBF4, CCP2, CCR3, CCT2, CER1, CIPK15, CIPK16, ckl4, CKS, CLE27, CLPP5, CLT1, CLT2, CLUB, CNX1, CNX3, CNX7, COPT1, COR27, CP1, CPFTSY,
CPI1, CPISCA, CPK15, CPL3, CRK27, CRK3, CRK36, CRR3, CRT1a, CRT1b, CRY3, CSLA11, CSLB02, CTF7, CXIP4, CYCD1;1, CYCP4;3, CYP704B1, CYP705A20, CYP709B2, CYP71A13, CYP72A15, CYP81D11, CYP89A5, DEAR2,
DER1, DES-1-LIKE, DGD1, DGK2, DHAR2, DHDPS1, DJ1A, DMP7, DMR6, DOF4.7, DOGT1, DREB2A, DSPTP1, EBF1, ECA4, ECP63, EDA8, EDA9, EDR2, EFS, EGY2, ELF4-L4, EMB1290, emb1473, EMB2766,
EMB2771, EMB3120, ENDO5, ENODL7, EPC1, ERF-1, ERF12, ERF15, ERF2, ETP1, EX1, EXLA2, EXO84B, EXPA21, FAD6, FBS1, FEY, FEZ, FH6, FHY1, FIM1, FIP1, FKF1, FLA10, FMO,
FRD3, FRL2, FZL, GA3OX2, GALS2, GALS3, GAMMA-H2AX, GAMT1, GATA15, GATA19, GBF2, GBF3, GC5, GDI2, GDPD2, GEA6, GH9B16, GI, GIK, GILP, GIP1, GLOX1, GLYI4, GMI1, GolS1,
GolS10, GolS5, GolS6, GPX6, GRF8, GRP19, GRX480, GRXS13, GS1, GSA2, GSTU1, GSTU22, GSTU7, HAC2, HAE, HAI1, HAI2, HAOX2, HB-3, HB26, HB28, HCEF1, HD2B, HDA9, HEB1,
hemb2, HEME2, HGO, HPR, HRD, HSA32, HSL1, HTB11, IAA16, IAA28, IAA5, IBR10, ICDH, IDH-V, IGMT5, IMPA-9, INDH, IQD13, IQD22, IQD5, IRX14-L, ISU1, ITPK1, IWS1, JAC1,
KAI2, KCO1, KCO2, KNAT4, KRP6, KUP5, LBD11, LBD18, LBD31, LEA, LEA4-5, LEA7, LHB1B1, LHB1B2, LHCB2.3, LHCB6, LHT7, LHY, LOX6, LPA3, LPPgamma, LSU3, LURP1, LYK4, MAC5A,
MAN7, MAPKKK17, MAPKKK18, MAPKKK6, MAX2, MBD4, MBD7, MCCA, MEE15, MEE18, MEE65, MEF18, MEF20, MFP2, MGT1, MGT7, MIPS1, MIR158a, MIR158b, MIR160a, MIR164b, MIR165b, MIR391, MIR420, MIR848,
MLO8, MNS2, MRL1, MRPL11, MT1B, mtLPD2, MUR1, MUR3, MYB105, MYB12, MYB30, MYB3R-3, MYB43, NAC004, NAC006, NAC012, NAC032, NAC047, NAC076, NAC089, NAC090, NAC102, NAC105, NAGK, NAS2,
NdhO, NDT1, NDT2, NET1C, NF-YB11, NF-YB5, NF-YC9, NHX3, NIMIN-2, NIMIN-3, NIMIN1, NIP2, NOP56, NOXY38, NPL41, NPR3, NPR4, NTL8, NUDT10, NUDT18, OFP7, OPR1, ORA59, OTLD1, OVA5,
p24beta2, P40, PABN1, PANC, PAP24, PBA1, PC1, PCAP1, PCC1, PCME, PDIL1-1, PDIL1-6, PDIL2-2, PDV1, PDV2, PERK14, PETE1, PEX12, PGLCT, PHB, PHT4;2, PHYLLO, PID, PIMT2, PIN5,
PIRL6, PIRL7, PLAT2, PLDP2, PLPB, Plsp2A, PMI2, POM1, POP2, PP2CA, PPa2, PPC1, PRN, PRPL28, PRR3, PRR5, PRS, PSAE-2, PSAN, PSK2, PSRP3/1, PSY1, PTAC3, PUB29, PUM18,
PUM22, PUMP1, PUP10, PYL7, QWRF2, RAB28, RABA4B, RAC2, RACK1C_AT, RAD9, RALFL32, RANBP1, RAS1, RCA, RDM1, RDR1, RECA2, RFL1, RFNR2, RH1, RHD1, RIBA2, RKP, RLK, RLP12,
ROP9, RPB5E, RPC14, RPD1, RPL27, RPS15AD, RTFL6, RTM2, RUS5, SAH7, SAR1B, SCPL34, SCRL7, SDD1, SDG14, SDR3, SEN2, SERAT2;1, SESA5, SETH1, SIB1, SIB2, SIG4, SIP1, SIRANBP,
SKIP5, SKIP6, SLOMO, SMB, SMO1-2, SNOR37-2, SNRK2.3, SPHK1, SPHK2, SPPA, SPY, SQE6, SQP1, SQS1, SRF3, SSP5, ST2B, STM, STP14, STR18, STY17, STY8, SULTR3;1, SUO, SUT4,
SWEETIE, SYP121, TADA, TAF11b, TAF14, TAS3, TBL22, TBL42, TBP1, TET14, TEX1, TGA7, TGG1, TGG3, THA2, THIC, TIM10, TIN1, TNO1, TOC132, TOZ, TPK4, TPPG, TPR2, TPR6,
TPS7, TRFL3, TRFL8, TRS120, TRX-M4, TSF, TSO1, TTA2, TTL, TTL4, TYRDC, U3D, UBC32, UCP3, UGE1, UGT73B1, UGT73B3, UGT73B4, UGT73B5, UGT76B1, UGT88A1, UMAMIT11, UMAMIT26, UMAMIT3, UMAMIT33,
UMAMIT36, UNE11, UNE18, URE, URH1, VAB1, VAT1, VCS, WAKL2, WNK6, WOX4, WRKY46, WRKY51, WRKY54, WRKY62, WRKY70, XERO1, XF1, XRCC2, YLS9, ZIF1, ZIP4, ZIP7

Regulon: TGA4 binding targets
Family: bZIP
Product: TGACG motif-binding factor 4
GEO sample: GSM1925784
